Gene list: phosphatidylcholine metabolic process (GO:0046470)
Species: Saccharomyces cerevisiae
Database: YeastEnrichr library GO Biological Process 2018
Set type: genes annotated to a Gene Ontology biological process

Genes (13):
CHO2, CKI1, EKI1, EPT1, GPC1, KAP95, NTE1, OPI3, PCT1, PLB1, PSD1, PSD2, SAH1
